Organism: Homo sapiens
Source: DISEASES (Jensen lab), experiments channel; confidence from 1 to 5

Genes annotated directly: confidence 2, TIGA (14):
- TMEM9 (transmembrane protein 9)
- ASCL5 (achaete-scute family bHLH transcription factor 5)
- WNT10A (Wnt family member 10A)
- ARHGAP15 (Rho GTPase activating protein 15)
- PRKAG3 (protein kinase AMP-activated non-catalytic subunit gamma 3)
- CDK5R2 (cyclin dependent kinase 5 regulatory subunit 2)
- IGFN1 (immunoglobulin like and fibronectin type III domain containing 1)
- WNT6 (Wnt family member 6)
- CACNA1S (calcium voltage-gated channel subunit alpha1 S)
- KIF21B (kinesin family member 21B)
- CRYBA2 (crystallin beta A2)
- FOXP1 (forkhead box P1)
- CYP27A1 (cytochrome P450 family 27 subfamily A member 1)
- FEV (FEV transcription factor, ETS family member)

Genes annotated directly: confidence 1, TIGA (6):
- EDA (ectodysplasin A)
- FOXI3 (forkhead box I3)
- NALF2 (NALCN channel auxiliary factor 2)
- NOL11 (nucleolar protein 11)
- PITPNC1 (phosphatidylinositol transfer protein cytoplasmic 1)
- SPMIP9 (sperm microtubule inner protein 9)

Term: tooth agenesis
A tooth disease characterized by failure to develop one or more missing teeth.
Identifier: DOID:0050591
Synonyms: familial tooth agenesis; hypodontia; oligodontia; reduced number of teeth; selective tooth agenesis
Parent terms: is a Tooth Abnormalities
